# regulation of receptor-mediated endocytosis

Organism: Homo sapiens
Source: Harmonizome dataset GO Biological Process Annotations 2023
Set type: biological process
Association: gene-biological process associations from curated gene annotations
Measurement: association by literature curation

Any process that modulates the frequency, rate or extent of receptor mediated endocytosis, the uptake of external materials by cells, utilizing receptors to ensure specificity of transport. (Gene Ontology, GO_0048259)

Genes (40):
AAK1, APOA5, APOC1, APOC2, APOC3, ARF1, ARF6, B2M, BICD1, BMP2K, C3, CBL, CCL19, CCL21, CLU, DKK1, F3, FLOT1, HFE, HIP1, HIP1R, HNRNPK, IL4, LDLRAP1, LRPAP1,
MKLN1, PICALM, PIK3CB, PPT1, PROM2, RAB21, RAC1, RSPO1, SERPINE1, SGIP1, SNAP91, TNK2, UNC45A, USH1G, VTN

Link: http://amigo.geneontology.org/amigo/term/GO_0048259
